ZBTB10 (zinc finger and BTB domain containing 10)
Homo sapiens, ChEA3, ARCHS4 co-expression library

Content: the 300 genes whose expression follows the factor's most closely across public RNA-seq samples

Co-expressed genes (300):
NUFIP2, ARL5B, PANK3, PFN1, ZNF704, CFL1, SFPQ, MED13, GUCY1A2, KMT2C, PPP1R15B, MED13L, CAPZB, OAZ1, TAOK1, MGA, NKX3-1, CHD1, KLHL15, AFF4, UBR5, NF1, HNRNPU, ARPC1B, BPTF,
ARID2, RASA1, PIK3C2A, AMD1, BCLAF1, ADNP, TFAP2C, DMXL1, SMG1, PHIP, RGPD6, SH3BGRL3, JMY, BRWD1, ZBTB37, STEAP2, RB1CC1, CCNT1, BIRC6, TOR1AIP2, ARID1B, DDX6, ACTB, ZDBF2, LIFR,
DICER1, ARHGAP5, SCAF8, ZNF24, TAGLN2, SMAD4, RANBP2, UBN2, GUK1, COPE, RIF1, MIB1, ZYX, RALGAPA1, WEE1, FEM1B, CNN2, MYDGF, TMPO, PRELID1, IRF2BP2, PTAR1, JMJD1C, ALMS1, INTS6,
ELK4, AKAP9, DYRK1A, AP2S1, CCNG2, RBM12B, TWF2, RLIM, CCDC14, FKBP1A, ZBTB21, GOLGB1, KDM5B, DRAP1, CHD6, EP300, PPP1CA, LCOR, USP34, ADRM1, TSPO, AP2M1, TRA2B, TBL1XR1, SMG1P1,
TNFRSF1A, AFDN, ACVR2B, ZNF451, PLCG2, TASOR2, TTC6, EIF4B, ZFX, RAB1B, COBLL1, RAB5C, ARRDC3, MSI2, MYEF2, ENAH, TRAPPC1, RSRC2, TNPO1, WDFY3, SPAG9, WAC, FOXA1, RNH1, ALG10B,
SHKBP1, TOB1, POLR2E, ANXA11, SESN3, CYBA, RNF169, MDM4, PAXBP1, GSK3B, HECTD1, NUDC, RAD21, LMAN2, SLC25A36, EFHD2, MEX3C, ARFGEF1, PRR13, SETD2, PSMB10, RIMKLB, KLK2, TNKS, SDF4,
GPX1, LRP6, NSD1, TRIM33, ARPC4, KANSL1, CAPN1, NUCB1, AR, GTF3C4, XPO1, ZNF678, KLK4, BDP1, HOMER2, WDR1, BCAP31, PBRM1, BLTP1, B3GNT2, RALY, SIRT1, HLTF, AURKAIP1, TMSB4X,
QSER1, SACK1A, PPP4C, TBX3, NCOA2, PPP4R2, SRSF6, NUP58, PTPN13, KDM3A, DACH1, KAT6A, CHD2, ARF5, RBBP6, ACACA, YIF1B, POGZ, PAPOLA, HPCAL1, MVP, REV3L, ARFGEF3, LPP, WBP2,
CLIC1, MACF1, SUCO, SENP6, ZFP91, AFF1, SCAMP2, CBX5, GRHL2, KMT2A, POLD4, PCM1, LRP10, ZNF518A, PPP6R3, TLK2, MYL12A, SHISA5, MYSM1, RBM15, PDS5A, GPATCH2L, NFAT5, ADGRL2, PBX1,
COTL1, CAND1, RAC2, PSMA7, NAPA, GNAI2, FRYL, TJP1, MKLN1, JTB, ZC3H11A, MRPL41, SERF2, CTSA, SLK, ZNF638, ELOVL1, ZRANB1, FLOT1, MRPL28, RANBP17, NHLRC2, RNF167, QKI, RER1,
SREK1, SHPRH, ARL6IP4, ID4, ZNF507, CSNK1A1, RPAP2, CEP192, NIPBL, SNX13, ERVFRD-1, ZNF608, TUT4, SYNE2, ZDHHC21, PAWR, FTH1, S100A11, TNRC6B, RAB11B, HLA-E, FUBP1, PKN2, IREB2, TMED9,
ARPC2, CCND3, ZNF518B, CTNNB1, KANSL1L, UTRN, ZKSCAN1, UBR3, GPBP1, ATP6V0C, STX10, ZNF736, SPEN, CYC1, NUP155, TCIRG1, TALDO1, USP24, UQCR11, RAB21, MPDZ, RC3H2, PRDX5, CLTB, SFT2D2
